Organism: Rattus norvegicus
Source: Rat Genome Database disease ontology annotations
Evidence codes: ISO sequence orthology

Genes annotated directly (10):
- Chrna2 (cholinergic receptor nicotinic alpha 2 subunit): ISO from ClinVar PMID:28492532
- Cln8 (CLN8, transmembrane ER and ERGIC protein): ISO from ClinVar PMID:21990111
- Eif2b3 (eukaryotic translation initiation factor 2B subunit gamma): ISO from ClinVar PMID:25741868
- Isca2 (iron-sulfur cluster assembly 2): ISO from ClinVar PMID:25539947
- Mecp2 (methyl CpG binding protein 2): ISO from ClinVar PMID:10767337
- Pigt (phosphatidylinositol glycan anchor biosynthesis, class T): ISO from ClinVar PMID:25741868
- Tubb4a (tubulin, beta 4A class IVa): ISO from ClinVar PMID:25741868
- Ubr5 (ubiquitin protein ligase E3 component n-recognin 5): ISO from ClinVar PMID:23029623
- Upf3b (UPF3B, regulator of nonsense mediated mRNA decay): ISO from ClinVar PMID:16199547
- Zfx (zinc finger protein X-linked): ISO from ClinVar PMID:25741868

Genes annotated directly: ISO from ClinVar (4):
Slc1a4, Polr3b, Myt1l, Lsm7

Further genes annotated to more specific terms (11):
- Ap4m1 (adaptor related protein complex 4 subunit mu 1)
- Hpdl (4-hydroxyphenylpyruvate dioxygenase-like)
- Sec31a (SEC31 homolog A, COPII component)
- Ap4s1 (adaptor related protein complex 4 subunit sigma 1)
- Add3 (adducin 3)
- Ap4e1 (adaptor related protein complex 4 subunit epsilon 1)
- Kank1 (KN motif and ankyrin repeat domains 1)
- Wdr45b (WD repeat domain 45B)
- Washc5 (WASH complex subunit 5)
- Gad1 (glutamate decarboxylase 1)
- Ap4b1 (adaptor related protein complex 4 subunit beta 1)

Disease: spastic quadriplegic cerebral palsy
A spastic cerebral palsy that is characterized by non-progressive, variable spastic quadriparesis in multiple members of a family, in the absence of additional factors complicating pregnancy or birth, affecting all four limbs, and with difficulty with walking and talking.
Identifier: DOID:10970
Synonyms: inherited congenital spastic quadriplegia; inherited congenital spastic tetraplegia; quadriplegic infantile cerebral palsy; spastic quadriplegia; tetraplegic infantile cerebral palsy
Parent terms: is a spastic cerebral palsy
Child terms with annotated genes: Halperin-Birk syndrome (1); spastic quadriplegic cerebral palsy 2 (1); spastic quadriplegic cerebral palsy 3 (1); hereditary spastic paraplegia 47 (2); hereditary spastic paraplegia 50 (2); hereditary spastic paraplegia 51 (1); hereditary spastic paraplegia 52 (1); Neurodevelopmental Disorder with Progressive Spasticity and Brain White Matter Abnormalities (2); Neurodevelopmental Disorder with Spastic Quadriplegia and Brain Abnormalities with or without Seizures (1)
